RAX (retina and anterior neural fold homeobox)
Homo sapiens, ChEA3 tissue library, circulatory

Content: genes co-expressed with the factor in samples of this tissue

Co-expressed genes (300):
RP11-98F19.1, AC005255.6, AC009518.3, RP11-3L10.2, MTND6P24, OR7A10, POTED, SUN5, OR52R1, RP11-54P19.1, HBM, MTCO1P47, OR52E8, RP11-107C10.1, OR10W1, KRTAP19-5, NKX2-4, RP11-589C21.2, SSU72P6, OR5B12, MARK2P5, MTND1P2, OR51R1P, SOHLH1, FUT7,
RPL36P20, THEMIS3P, OR7C2, RP11-338O1.3, OR7E115P, PTCD2P1, HSD3BP1, GSTM2P1, RP11-203P23.2, LLNLR-304A6.2, AC002314.4, SPATA31D4, SMTNL1, AP000593.6, RPL7P35, RP11-294C11.3, AC063976.2, CTD-2195M15.1, RP11-408A13.2, SLC8A2, HSD17B3, MIA-RAB4B, RP11-112L18.1, NPVF, CTC-280C13.1,
FUNDC2P4, DCLRE1CP1, LRRC3C, ACR, UBTFL6, ACTRT1, OR10P1, OR10J3, RP11-451O18.1, BX842568.1, UMOD, SLC5A11, RP1-102E24.6, IFIT1, CPLX3, ADAM5, AC140725.7, IFIT5, IFNA2, RP11-195E2.1, OR5D16, OR52E4, OR6Y1, IFNA22P, ISG15,
RP11-50B3.1, MX2, USP18, ATP2B3, IFI6, CMPK2, PRG3, IRF7, IFIT3, RP11-471N19.1, EPSTI1, RRH, GPR149, TEKT5, ETV7, DGAT2L7P, RP4-641G12.3, RP11-1277A3.2, CDC42EP1, KRT19P4, RP11-107C16.2, MX1, RSAD2, IFITM1, GOLGA6B,
SHFL, RTP4, IFIT2, NHLH1, OASL, ARL14, OR2K2, CYP2T3P, SP110, OAS1, RP11-2C24.5, BOLA3P4, FNDC8, AMH, CBX1P3, KCNG3, CTC-260E6.9, BNIP5, OTOL1, NDUFA5P8, PNPT1, RIGI, PYY2, MAJIN, RP11-684B2.3,
IFIH1, TRIM14, OR13C5, GNAT1, WBP1LP11, HELZ2, MC5R, PABPC1L2B, TLR9, SLC15A3, IFNA12P, RP11-652G5.1, ATE1OSP, TKTL2, SQSTM1, FBXO39, PRAC1, TDRD7, TEKT1, RNF212B, OR4D1, CTD-2200P10.1, OAS2, TCHHL1, KCMF1,
USP36, RPS26P5, PARP10, HERC5, RP11-440D17.5, RP11-107G24.3, FEZF1, GDF15, SLC25A28, RP11-55J15.2, SUPT20H, SP6, RP1-140K8.3, OAS3, TLX2, CSH2, OLFM5P, MZT1P2, CYP21A1P, SRMS, ZNF385A, DDX60L, FNDC3CP, ALPI, PML,
NUP210P1, EFCAB8, DRC11L, UGT2B24P, OR1E1, OR51F2, NEPNP, DHX58, FFAR3, OR7M1P, LHX3, SIGLEC31P, FERMT3, OR6V1, HPX, GOLT1A, NEURL3, SSX13P, UGT2B27P, CTC-490E21.13, CIB4, RP11-2H8.3, RP1-139D8.6, RP11-104H15.12, IFNB1,
FAM194C, HSD3B2, OR4K12P, PLSCR1, CEACAM20, ERN1, CLASRP, NPHS2, POU4F3, RTP2, RP11-511I11.1, OLIG2, RP11-411B10.5, NXF5, HEPN1, OR4N3P, SP140L, NLRP9, OR7E26P, SNAPC1, GH1, GTF2IP23, RP1-192P9.1, RP11-1037D22.1, ANO7L1,
OR1D4, OR4S2, MATN1, CSN3, CD274, CTB-161J7.2, TAS2R5, RNF133, ANKLE2, KCNK16, BCAN, SLC35G2, AC068134.10, BRAP, RP11-670E13.3, PRSS56, GOLGA6A, DTX3L, SLC6A19, IFNA8, PARP9, LRIT3, SRD5A3P1, ATF4, HERC6,
RP4-713B5.2, MREGP1, WNT1, PARP12, N4BP1, REM2, RP11-983G14.5, GJB5, PRY, PRY2, SSX9P, IGKV3D-20, CPO, ZNFX1, OR5BP1P, AOC2, KRT76, TMBIM7P, RP1-57E3.1, SPPL2C, MAG, AK3P4, OR5AL1, DRICH1, AVPR2,
PATL1, CACNA1B, GAGE12C, GAGE12D, LA16C-2F2.5, RARRES2P7, MOXD2P, OR8B12, AC104772.1, GJA10, RP4-775C13.3, USP9YP26, RP11-126O22.1, CEACAMP1, IL13, UNC93B1, NPBWR1, DMRTC2, OR4G2P, CPNE9, NXF2, PRR20A, PRR20B, PRR20D, PRR20E
